Organism: Homo sapiens
Source: DisGeNET, all sources
Class: Disease or Syndrome

Score below 0.1, mostly text-mined (6):
- PTGS2 (prostaglandin-endoperoxide synthase 2)
- CXCL11 (C-X-C motif chemokine ligand 11)
- TGFB1 (transforming growth factor beta 1)
- TNF (tumor necrosis factor)
- PIEZO1 (piezo type mechanosensitive ion channel component 1 (Er blood group))
- AHNAK2 (AHNAK nucleoprotein 2)

Disease: Chronic cystitis
UMLS: C0221763
